Genetic Diseases, X-Linked
Homo sapiens, Harmonizome dataset HuGE Navigator Gene-Phenotype Associations

Set type: phenotype
Association: gene-phenotype associations by automated GWAS curation
Measurement: genetic association by text-mining

Genes (20):
- BTK (Bruton tyrosine kinase)
- CEP290 (centrosomal protein 290)
- CLCN5 (Cl-/H+ antiporter 5)
- CLTRN (collectrin, amino acid transport regulator)
- FRMD7 (FERM domain containing 7)
- GJB1 (gap junction protein beta 1)
- GLRA1 (glycine receptor alpha 1)
- GLRB (glycine receptor beta)
- IQCB1 (IQ motif containing B1)
- IRAK1 (interleukin 1 receptor associated kinase 1)
- MECP2 (methyl-CpG binding protein 2)
- NOD2 (nucleotide binding oligomerization domain containing 2)
- PGAM4 (phosphoglycerate mutase family member 4)
- RHO (rhodopsin)
- RP2 (RP2 activator of ARL3 GTPase)
- RPGR (retinitis pigmentosa GTPase regulator)
- RPGRIP1 (RPGR interacting protein 1)
- RPGRIP1L (RPGRIP1 like)
- SLC6A5 (solute carrier family 6 member 5)
- TLR7 (toll like receptor 7)
